Organism: Homo sapiens
Source: Enrichr library DisGeNET
Set type: genes associated with a disease
Resource: https://www.disgenet.org

Genes (74):
- VIP (vasoactive intestinal peptide)
- NPL (N-acetylneuraminate pyruvate lyase)
- EWSR1 (EWS RNA binding protein 1)
- NR0B1 (nuclear receptor subfamily 0 group B member 1)
- CXADRP1 (CXADR pseudogene 1)
- PIK3CA (phosphatidylinositol-4,5-bisphosphate 3-kinase catalytic subunit alpha)
- MYC (MYC proto-oncogene, bHLH transcription factor)
- PIK3CD (phosphatidylinositol-4,5-bisphosphate 3-kinase catalytic subunit delta)
- RBMS3 (RNA binding motif single stranded interacting protein 3)
- FLII (FLII actin remodeling protein)
- S100B (S100 calcium binding protein B)
- CASR (calcium sensing receptor)
- DHX9 (DExH-box helicase 9)
- IL6 (interleukin 6)
- ABCC1 (ATP binding cassette subfamily C member 1 (ABCC1 blood group))
- SMARCB1 (SWI/SNF related BAF chromatin remodeling complex subunit B1)
- SST (somatostatin)
- FGF2 (fibroblast growth factor 2)
- ALK (ALK receptor tyrosine kinase)
- ARR3 (arrestin 3)
- CD99 (CD99 molecule (Xg blood group))
- TP53 (tumor protein p53)
- SPG7 (SPG7 matrix AAA peptidase subunit, paraplegin)
- CEACAM5 (CEA cell adhesion molecule 5)
- SRRM2 (serine/arginine repetitive matrix 2)
- ABCB1 (ATP binding cassette subfamily B member 1)
- B3GAT1 (beta-1,3-glucuronyltransferase 1)
- PRKAR1A (protein kinase cAMP-dependent type I regulatory subunit alpha)
- PIK3CG (phosphatidylinositol-4,5-bisphosphate 3-kinase catalytic subunit gamma)
- CCND1 (cyclin D1)
- ASAH1 (N-acylsphingosine amidohydrolase 1)
- CAV1 (caveolin 1)
- PDGFC (platelet derived growth factor C)
- BRCA2 (BRCA2 DNA repair associated)
- MYCN (MYCN proto-oncogene, bHLH transcription factor)
- VIPR2 (vasoactive intestinal peptide receptor 2)
- TRIM13 (tripartite motif containing 13)
- UVRAG (UV radiation resistance associated)
- RPE65 (retinoid isomerohydrolase RPE65)
- KLRC4-KLRK1 (KLRC4-KLRK1 readthrough)
- FOXO4 (forkhead box O4)
- S100A1 (S100 calcium binding protein A1)
- SPARC (secreted protein acidic and cysteine rich)
- KCMF1 (potassium channel modulatory factor 1)
- CD34 (CD34 molecule)
- PNO1 (partner of NOB1 homolog)
- BMI1 (BMI1 proto-oncogene, polycomb ring finger)
- PTBP1 (polypyrimidine tract binding protein 1)
- VIPR1 (vasoactive intestinal peptide receptor 1)
- TP63 (tumor protein p63)
- CDK4 (cyclin dependent kinase 4)
- SLFN11 (schlafen family member 11)
- HPR (haptoglobin-related protein)
- CASP3 (caspase 3)
- PIK3CB (phosphatidylinositol-4,5-bisphosphate 3-kinase catalytic subunit beta)
- DLEU7 (deleted in lymphocytic leukemia 7)
- COMMD3-BMI1 (COMMD3-BMI1 readthrough)
- CDKN2A (cyclin dependent kinase inhibitor 2A)
- CKAP4 (cytoskeleton associated protein 4)
- CIC (capicua transcriptional repressor)
- FLI1 (Fli-1 proto-oncogene, ETS transcription factor)
- KRT20 (keratin 20)
- PARP1 (poly(ADP-ribose) polymerase 1)
- STAG2 (STAG2 cohesin complex component)
- IGF1 (insulin like growth factor 1)
- KLRK1 (killer cell lectin like receptor K1)
- CHGA (chromogranin A)
- ENO2 (enolase 2)
- LIPI (lipase I)
- NR1I3 (nuclear receptor subfamily 1 group I member 3)
- ERG (ETS transcription factor ERG)
- HCL2
- CXADR (CXADR cell adhesion molecule)
- LIAT1 (ligand of ATE1)

Set: Ewing Sarcoma/Peripheral Primitive Neuroectodermal Tumor
